# regulation of transcription by glucose

Organism: Drosophila melanogaster
Source: Gene Ontology annotations
Aspect: biological process
Evidence codes: IBA biological aspect of ancestor

Any process involving glucose that modulates the frequency, rate or extent or transcription.

Genes annotated directly (1):
- CG7137 (uncharacterized protein): involved in, IBA

Identifier: GO:0046015
Parent terms: is a regulation of DNA-templated transcription
